Organism: Homo sapiens
Source: Enrichr library DisGeNET
Set type: genes associated with a disease
Resource: https://www.disgenet.org

Genes (22):
MBD4, MBD3, CD27, RO60, MBL2, DNMT3A, TNF, MECP2, IRF5, ITGAL, MBD1, TRIM21, CD28, CTLA4, HLA-DRB1, IL1B, RBM45, GSTP1, PRF1, TYK2, HLA-A, DNMT1

Gene set: Lupus Erythematosus, Subacute Cutaneous
